Organism: Homo sapiens
Source: Harmonizome dataset GDSC Cell Line Gene Expression Profiles
Set type: cell line
Association: gene-cell line associations by differential expression of gene across cell lines
Measurement: gene expression by microarray

High expression (158):
DUSP11 STOML2 ARPC2 VCP CREB3 DLK2 PIGO NCOA4 SLC31A2 SPRR1B TRIP4 PTHLH ADK PPA1 DHX32 MYO1B TCEAL4 KLK5 STARD5 SERPINB13 CYB5R1 PLAAT4 DUSP14 NPL PERP
POMP PLAAT2 TMBIM1 KRT15 DNAI1 PSMA1 DYNLT1 DSG3 UBE2G1 PTPN2 RNF141 MAT2B SERPINB5 SPRR1A SCPEP1 KRT17 SRCAP CLCA4 APP TUT7 LAMA3 HSPB3 KRT5 PDLIM1 BBOX1
S100A7 KRT9 RFX1 ATF3 GM2A SMPDL3A MYOT PEX13 KRT14 PCDH7 SAMD9 TRIM29 COMMD8 DSTN KRT1 PDYN ITM2B MAPK6 TESK1 MYH2 DNAJC15 RRAS2 ANXA2P2 UBE2D3 PDCD6IP
CHMP3 IDH3B REEP5 FKBP5 PNRC1 COL17A1 MAEA UEVLD ARFRP1 S100A10 SLC2A9 MARCHF5 SC5D FYB1 CYB5R4 SERPINB2 ATG5 DUSP1 FOLR3 GSTP1 ANXA2 CHMP1B STAB2 DST NPHS2
KLK8 SLC16A2 AOX1 TOLLIP HADHB MARCKS SGK1 IVL ATOSB COMMD9 PAFAH1B1 KLK7 DSC3 ID1 GTF2F2 CLCA2 OLR1 ADAM15 ESR1 MUC7 LAMP2 ZBTB43 USP15 GBP1 MAOA
RAC1 KRT6B SAP30L TLR3 PSMG2 FAP MATN2 TMEM40 HPS6 FBXO3 RIOK3 CNTN5 ABHD5 ANXA2P1 GLRX3 MBD2 STX12 VPS4B PANX1 INPP1 STAMBP TLR2 SERPINB7 BMP2 PTPRK
KRT10 HCAR3 TMCO1 CDA CROT ERAP2 GLUL MFAP5

Low expression (272):
PKN1, ASB1, NFKBIB, PLXND1, TBL1X, ILF3, PVT1, LIG1, JADE1, CHERP, TOMM70, SEPHS1, PCYOX1L, NUDT2, LUC7L, RALGPS1, MTRF1L, RAD23A, CCDC28B, LARS2, IFRD2, DHX30, ZNF473, CAPN10, WDR76,
POLA2, PTBP2, FBXO11, CCNT1, PPP4R3B, ATL2, RSAD1, NRF1, CTTNBP2NL, ASRGL1, SUZ12P1, DIP2A, CAD, CLK2, GTPBP3, NISCH, GMPS, SUGP2, CNTFR, ST3GAL2, OTUD3, TCF3, FANCA, RNF216, SETD5,
HACL2, WDR48, LRRC8B, DCAF13, DENND4A, DHRS7B, KCNJ14, RANBP3, APPL1, HCG18, LONP1, DAZAP1, ENO3, KAZALD1, EZH2, MARS1, CLPP, GATAD2A, FUT6, ZKSCAN3, CLASRP, XPOT, ODF2, ATXN2L, ARIH2,
PMEL, SYMPK, FKBP11, HNMT, GTSE1, ACVR2B, GINS4, ODC1, TRAF2, RAB3A, POFUT2, ZNF160, CSPG5, DCAF7, THY1, POLR2D, TIMELESS, IRF2BP1, HOXA7, SRRM1, ACADS, AP3M2, PDE4D, RTEL1, REPIN1,
DNM2, CHST5, PIP4K2B, TUBGCP4, AGO2, USP19, RPIA, DNMT1, DNMT3B, MAN2A2, RFC4, PAICS, SRSF9, CRAT, COL11A2, AKAP8L, ITFG2, ATP8B1, TTC3, BCL7B, NLK, ZFP69B, CA9, PI4KA, SLC43A1,
RAD51D, COPS7B, GNL3, MECP2, ZNF142, RBM38, SMARCA5, PREB, CDH10, GOLGA3, INPP4A, PGF, CHAF1A, POLR1B, SART3, AMH, YJU2B, DNMT3A, MATN1, SLA, PTMA, HLCS, ALAS1, KLHL23, IQSEC1,
RAF1, ALPK1, RBM6, ALKBH4, PRPF38B, ZNF26, PATZ1, HSPA13, FCGR2C, CDC7, LSM7, NUDT3, MRPL4, ROR2, VASH1, HAUS7, MCM7, RPH3AL, DFFB, PPFIBP2, ATP13A3, TYK2, RBBP5, CHMP7, DDX41,
CD320, NSMCE2, POLG2, SNRNP200, GNAZ, NRN1, CSK, ATP13A1, FOLH1B, G6PC2, USP13, INTS11, PSIP1, CBX6, WDR3, TOE1, DOK1, EPS15L1, SLCO2A1, POLRMT, AFDN, ALMS1, LRTOMT, METTL1, PSMC3IP,
HSD17B14, TMF1, RNFT2, ATXN7L1, OR2S2, SRM, POLE, PBRM1, ZNF652, SLC5A3, ZNF764, PSRC1, OLFML2B, CDC42EP2, KIAA0894, BRPF1, NCKIPSD, ORC6, TNNI3, SSH1, TMEM39B, MAT2A, CCDC40, NT5DC3, ZNF692,
SLC25A30, EEF1G, EP400, B3GALT2, CHAF1B, LARP1, GSDMB, OGT, SLC12A5, AADAC, PLPPR2, RNF2, OPA3, XRCC2, MAPK8IP3, ETV5, PMP22, SF1, DCP2, LZTR1, GNG3, SLC17A7, SMARCC1, TRAPPC9, SMC4,
AIRE, SUV39H1, DVL3, RRP9, GCN1, SCRIB, PRR3, ASB9, MCM6, SEMA4G, CS, QTGAL, EIF4EBP1, MPHOSPH9, LUC7L2, PCBP4, UPF2, FAABTP, AMPD2, ECE1, RFX7, BLMH

Set: DOK
